Organism: Homo sapiens
Source: Harmonizome dataset HMDB Metabolites of Enzymes
Set type: metabolite
Association: protein-metabolite associations by manual literature curation
Measurement: association by literature curation

Genes (34):
- APOA1 (apolipoprotein A1)
- APOA4 (apolipoprotein A4)
- APOA5 (apolipoprotein A5)
- APOB (apolipoprotein B)
- APOC3 (apolipoprotein C3)
- APOE (apolipoprotein E)
- CD36 (CD36 molecule (CD36 blood group))
- CEL (carboxyl ester lipase)
- CES1 (carboxylesterase 1)
- CETP (cholesteryl ester transfer protein)
- CPT1A (carnitine palmitoyltransferase 1A)
- CPT1B (carnitine palmitoyltransferase 1B)
- CPT2 (carnitine palmitoyltransferase 2)
- DGAT1 (diacylglycerol O-acyltransferase 1)
- DGAT2 (diacylglycerol O-acyltransferase 2)
- LIPA (lipase A, lysosomal acid type)
- LIPC (lipase C, hepatic type)
- LIPE (lipase E, hormone sensitive type)
- LIPF (lipase F, gastric type)
- LIPG (lipase G, endothelial type)
- LPL (lipoprotein lipase)
- MGLL (monoglyceride lipase)
- MOGAT1 (monoacylglycerol O-acyltransferase 1)
- MOGAT2 (monoacylglycerol O-acyltransferase 2)
- MOGAT3 (monoacylglycerol O-acyltransferase 3)
- MTTP (microsomal triglyceride transfer protein)
- P4HB (prolyl 4-hydroxylase subunit beta)
- PLB1 (phospholipase B1)
- PNLIP (pancreatic lipase)
- PNLIPRP1 (pancreatic lipase related protein 1)
- PNLIPRP2 (pancreatic lipase related protein 2 (gene/pseudogene))
- PNPLA3 (patatin like domain 3, 1-acylglycerol-3-phosphate O-acyltransferase)
- PNPLA4 (patatin like domain 4, phospholipase and triacylglycerol lipase)
- SLC27A1 (solute carrier family 27 member 1)

Gene set: TG(20:0/18:4(6Z,9Z,12Z,15Z)/20:5(5Z,8Z,11Z,14Z,17Z))
Link: http://www.hmdb.ca/metabolites/HMDB46123
